# Human adenovirus 17 fiber

Organism: Homo sapiens
Source: Enrichr library Virus-Host PPI P-HIPSTer 2020
Set type: human proteins that interact, or are predicted to interact, with a virus or viral protein
Resource: http://phipster.org/

Genes (153):
ANK1, ANK2, ANK3, ANKDD1A, ANKHD1, ANKK1, ANKRD1, ANKRD13B, ANKRD13C, ANKRD16, ANKRD17, ANKRD19P, ANKRD20A4P, ANKRD20A8P, ANKRD23, ANKRD24, ANKRD27, ANKRD28, ANKRD30A, ANKRD30B, ANKRD33B, ANKRD35, ANKRD36B, ANKRD36C, ANKRD37,
ANKRD42, ANKRD44, ANKRD49, ANKRD52, ANKRD54, ANKRD55, ANKRD60, ANKRD61, ANKRD63, ANKRD65, ANKRD66, ANKS1A, ANKS3, ANKS4B, AP2A1, APP, ARRB2, ASB10, ASB11, ASB12, ASB13, ASB14, ASB15, ASB16, ASB18,
ASB3, ASB4, ASB5, ASB7, ASPG, ASZ1, ATM, BAG3, BARD1, BCAN, BCORL1, BRCA1, BTNL2, CASKIN1, CASKIN2, CD4, CDKN2A, CLMP, CSNK2A1, CTNNB1, CTTNBP2, CXADR, DAPK1, DIAPH1, DTX3,
EHMT2, ESPN, ESPNL, EZR, FANK1, FASLG, FEM1A, FEM1B, FEM1C, FN1, GABPB2, GRB2, HACE1, HAPLN4, HLA-DMA, ICOSLG, IGSF8, IGSF9B, ILK, INVS, ITGA4, KAZALD1, KIDINS220, LINGO1, LRFN3,
LRIG2, LRIG3, NECTIN3, NFASC, NFKB1, NFKB2, NFKBIA, NFKBIE, NOTCH1, NOTCH2, NOTCH4, PFAS, PILRB, PLA2G6, POTEF, POTEI, POTEJ, PPP1R12B, PPP1R12C, PPP1R16A, PPP1R16B, PPP1R27, RAD23B, RB1, RBL1,
RBL2, RIPK4, SMAD3, SRC, SRPK2, STAT1, STAT3, SUMO1, SUMO2, TANC1, TANC2, TEX14, TNKS, TNKS2, TNNI3K, TONSL, TRIM28, TRPA1, TTN, UACA, UBC, USH1G, VCAM1, VSIG2, VSIG4,
VSIG8, VTCN1, ZDHHC13
